Human bocavirus 2c PK VP1
Homo sapiens, Enrichr library Virus-Host PPI P-HIPSTer 2020

Set type: human proteins that interact, or are predicted to interact, with a virus or viral protein
Resource: http://phipster.org/

Genes (16):
BRCA1, NPM1, STAT1, SFN, SRC, YWHAZ, YWHAE, GRB2, YWHAB, YWHAQ, CTNNB1, YWHAG, AP2A1, ATM, VCAM1, YWHAH
